microRNA set: cellular response to interleukin-6 (GO:0071354)
Species: Mus musculus
Database: miEAA, GO Annotations indirect mature

microRNAs (9):
- mmu-miR-15a-5p
- mmu-miR-155-5p
- mmu-miR-9-5p
- mmu-miR-324-3p
- mmu-miR-150-5p
- mmu-miR-541-5p
- mmu-miR-146b-5p
- mmu-miR-291b-3p
- mmu-miR-124-3p
